Organism: Homo sapiens
Source: DSigDB
Evidence: kinase inhibitor profiling, Roche panel

Targets (1):
- PRKX (protein kinase cAMP-dependent X-linked catalytic subunit): Ki 12.5893 nM

Compound: Kinome_1070
